# Visual Auras

Organism: Homo sapiens
Source: Harmonizome dataset DisGeNET Gene-Disease Associations
Set type: disease
Association: gene-disease associations curated from genetic association studies
Measurement: genetic association by data aggregation from genome-wide association and other genetic association studies

Auras with sensation of flashing or flickering lights, spots, simple patterns, scotomata, or amaurosis. (Human Phenotype Ontology, HP_0011165)

Genes (7):
CNTN2, CSAD, EPM2A, HLA-DRB1, LGI1, NHLRC1, TGFBI

Link: https://www.disgenet.org/browser/0/1/0/C1850765
